Organism: Rattus norvegicus
Source: Gene Ontology annotations
Aspect: cellular component
Evidence codes: IBA biological aspect of ancestor; IEA electronic annotation; ISO sequence orthology

Genes annotated directly (3):
- Paxx (PAXX, non-homologous end joining factor): colocalizes with, IEA | part of, ISO
- Xrcc6 (X-ray repair cross complementing 6): part of, IEA; IBA; ISO
- Xrcc5 (X-ray repair cross complementing 5): part of, IEA; IBA; ISO

GO term: Ku70:Ku80 complex
Heterodimeric protein complex composed of a 70 kDa and a 80 kDa subunit, binds DNA through a channel formed by the heterodimer. Functions in DNA double stranded break repair, chromosome maintenance, transcription regulation, V(D)J recombination, and activation of DNA-PK.
Identifier: GO:0043564
Synonyms: Ku70:Ku80 heterodimer
Parent terms: is a nuclear protein-containing complex
